Arid2
Mus musculus, miEAA, NPInter mature

microRNAs (13):
- mmu-miR-19a-3p
- mmu-miR-219a-2-3p
- mmu-miR-290a-3p
- mmu-miR-292a-3p
- mmu-miR-344d-3p
- mmu-miR-344e-3p
- mmu-miR-410-3p
- mmu-miR-452-3p
- mmu-miR-467a-3p
- mmu-miR-467b-3p
- mmu-miR-532-3p
- mmu-miR-6240
- mmu-miR-669b-5p
